Relations of Homo sapiens TADA3 in curated interaction databases, through Pathway Commons

TADA3 interacts with AATF (IntAct) [PMID 29232376]; ACTB (BioGRID) [PMID 35271311]; ADPGK (IntAct/HPRD) [PMID 16169070]; AK6 (HPRD) [PMID 9674425, 11406595, 11564863]; ANKRD12 (BioGRID) [PMID 18377363]; ANKRD36B (IntAct/BioGRID) [PMID 32296183]; APP (BIND); AR (BioGRID) [PMID 20413580]; ATF2 (BIND) [PMID 15546613]; ATF7IP (IntAct/BioGRID) [PMID 26186194, 28514442, 33961781]; ATN1 (BioGRID) [PMID 24981860]; ATXN7 (IntAct/BioGRID) [PMID 15932940, 24981860]; ATXN7L2 (BioGRID) [PMID 24981860]; ATXN7L3 (IntAct/BioGRID) [PMID 24981860, 26186194, 27601583, 28514442, 33961781]; ATXN7L3B (BioGRID) [PMID 27601583]; BCAS2 (IntAct/BioGRID) [PMID 26186194, 28514442]; BRD2 (IntAct/BioGRID) [PMID 26496610]; BRD4 (BioGRID) [PMID 32416067]; CARD8 (IntAct/BioGRID) [PMID 28514442, 33961781]; CBX3 (BioGRID) [PMID 34079125]; CCDC134 (IntAct/BioGRID) [PMID 22644376]; CCNC (IntAct/BioGRID) [PMID 25416956]; CDH19 (BioGRID) [PMID 28514442, 33961781]; CDH23 (BioGRID) [PMID 33961781]; CDK8 (IntAct/BioGRID) [PMID 29568061].
TADA3 interacts with CEBPA (BIND) [PMID 15588942]; CEBPD (BIND) [PMID 15588942]; CEBPE (BIND) [PMID 15588942]; CENPB (BioGRID) [PMID 26429915]; CHAT (IntAct) [PMID 32814053]; CREBBP (BIND) [PMID 15619633]; CST1 (BioGRID) [PMID 33961781]; CST4 (BioGRID) [PMID 33961781]; CTNNB1 (BioGRID) [PMID 18059173]; CXXC1 (BioGRID) [PMID 24981860]; DCLK3 (IntAct) [PMID 29534157]; DDA1 (BioGRID) [PMID 37689310]; DNAJC9 (BioGRID) [PMID 33957083, 35271311]; DNMT1 (BIND) [PMID 15688037]; DNMT3A (BIND) [PMID 15688037]; DNMT3B (BIND) [PMID 15688037]; DR1 (IntAct/BioGRID) [PMID 18838386, 26186194, 28514442, 33961781]; E2F1 (BIND/IntAct/BioGRID) [PMID 10766737, 11799067, 35140242]; E2F2 (BIND) [PMID 10766737]; E2F3 (BIND) [PMID 10766737]; E2F4 (BIND) [PMID 10766737, 11799067, 15525513, 15782160]; EDC4 (BioGRID) [PMID 24981860]; EIF3J (IntAct/BioGRID/HPRD) [PMID 16169070]; ELP3 (BIND) [PMID 15616580]; ENY2 (BioGRID) [PMID 24981860, 35271311].
TADA3 interacts with EP300 (BioGRID/HPRD) [PMID 11707411, 18089809]; ESR1 (IntAct/BioGRID) [PMID 12034840, 18089809, 20413580, 31527615]; ESR2 (BioGRID) [PMID 29509190]; FAM107B (HPRD) [PMID 16169070]; H2BC10 (BioGRID) [PMID 34079125]; H2BC4 (BioGRID) [PMID 34079125]; H2BC6 (BioGRID) [PMID 34079125]; H2BC7 (BioGRID) [PMID 34079125]; H2BC8 (BioGRID) [PMID 34079125]; H3-4 (BIND/BioGRID) [PMID 15619633, 16025112, 20850016]; H4C1 (BIND/BioGRID) [PMID 15688037, 30804502]; H4C11 (BIND/BioGRID) [PMID 15688037, 30804502]; H4C12 (BIND/BioGRID) [PMID 15688037, 30804502]; H4C13 (BIND/BioGRID) [PMID 15688037, 30804502]; H4C14 (BIND/BioGRID) [PMID 15688037, 30804502]; H4C15 (BIND/BioGRID) [PMID 15688037, 30804502]; H4C16 (BIND/BioGRID) [PMID 15688037, 30804502]; H4C2 (BIND/BioGRID) [PMID 15688037, 30804502]; H4C3 (BIND/BioGRID) [PMID 15688037, 30804502]; H4C4 (BIND/BioGRID) [PMID 15688037, 30804502]; H4C5 (BIND/BioGRID) [PMID 15688037, 30804502]; H4C6 (BIND/BioGRID) [PMID 15688037, 30804502]; H4C8 (BIND/BioGRID) [PMID 15688037, 30804502]; H4C9 (BIND/BioGRID) [PMID 15688037, 30804502]; HAUS1 (IntAct/BioGRID) [PMID 26186194, 28514442, 33961781].
TADA3 interacts with HAUS4 (IntAct/BioGRID) [PMID 26186194, 28514442, 33961781]; HCFC2 (BioGRID) [PMID 24981860]; HDAC1 (BIND) [PMID 15619633, 15688037]; HDAC2 (BIND) [PMID 15619633]; HDAC3 (BIND) [PMID 15619633]; HDAC4 (BIND) [PMID 15619633]; HDAC5 (BIND) [PMID 15619633]; HES1 (BIND) [PMID 15546612]; HEXIM2 (IntAct/BioGRID) [PMID 25416956]; HNF4A (BIND) [PMID 14988562]; HRAS (IntAct) [PMID 32814053]; HSPA8 (IntAct/BioGRID/HPRD) [PMID 16169070]; ICAM5 (IntAct) [PMID 32814053]; IKZF5 (IntAct/BioGRID) [PMID 28514442, 33961781]; ING5 (BIND/IntAct/BioGRID/HPRD) [PMID 15383276]; JUN (BIND) [PMID 15546613]; KANSL1 (BioGRID) [PMID 24981860]; KANSL2 (BioGRID) [PMID 24981860]; KANSL3 (BioGRID) [PMID 24981860]; KAT14 (IntAct/BioGRID) [PMID 24981860, 26186194, 28514442, 33961781]; KAT2A (IntAct/BioGRID/HPRD) [PMID 10373431, 11406595, 18089809, 18838386, 24981860, 26186194 and 3 more]; KAT2B (BIND/IntAct/BioGRID/HPRD) [PMID 9674425, 9885574, 10373431, 11564863, 15616580, 18089809 and 5 more]; KAT8 (BioGRID) [PMID 24981860]; KDM1A (IntAct/BioGRID) [PMID 23455924]; KLF11 (IntAct) [PMID 32814053].
TADA3 interacts with KLF12 (IntAct/BioGRID) [PMID 35140242]; KLF3 (IntAct/BioGRID) [PMID 35140242]; KLF6 (IntAct/BioGRID) [PMID 35140242]; KLF8 (IntAct/BioGRID) [PMID 35140242]; KMT2A (BioGRID) [PMID 24981860]; KMT2B (BioGRID) [PMID 24981860]; KPNA1 (IntAct/BioGRID) [PMID 26496610, 33961781]; KRT25 (BIND) [PMID 15546612]; L3MBTL2 (IntAct/BioGRID) [PMID 27705803]; LIMK1 (IntAct/BioGRID) [PMID 26496610]; MAGEA10 (IntAct/BioGRID) [PMID 26186194, 28514442, 33961781]; MAGEH1 (BIND/IntAct/BioGRID/HPRD) [PMID 15383276]; MAP3K7 (BioGRID) [PMID 18838386]; MBIP (IntAct/BioGRID) [PMID 18838386, 24981860, 26186194, 28514442, 33961781]; MCRS1 (BioGRID) [PMID 24981860]; MECP2 (BIND) [PMID 14633992]; MED12 (IntAct/BioGRID) [PMID 26496610]; MFHAS1 (IntAct/BioGRID) [PMID 29513927]; MYC (IntAct/BioGRID) [PMID 30415952, 35140242]; MYCN (BioGRID) [PMID 35013218]; MYO1C (IntAct/BioGRID) [PMID 26496610]; NPM1 (BioGRID) [PMID 12235159, 20413580]; NR1I2 (BioGRID) [PMID 20413580]; NUP205 (BioGRID) [PMID 22939629]; NUP43 (BioGRID) [PMID 37689310].
TADA3 interacts with NUP58 (IntAct) [PMID 32814053]; OGT (BioGRID) [PMID 32994395]; PHF20 (BioGRID) [PMID 24981860]; PHF20L1 (BioGRID) [PMID 24981860]; PIAS2 (BIND) [PMID 15580267]; PIAS4 (BIND/IntAct/BioGRID/HPRD) [PMID 15383276, 33961781]; PML (BioGRID) [PMID 12235159, 20413580]; POLR1G (BioGRID) [PMID 34079125]; POLR2A (BIND) [PMID 15546612]; PPARG (IntAct/BioGRID) [PMID 35140242]; PSMC3 (BioGRID) [PMID 33961781]; RARA (BioGRID/HPRD) [PMID 12235159, 20413580]; RBL2 (BIND) [PMID 15525513]; RBPJ (BIND) [PMID 15546612]; RERE (BioGRID) [PMID 24981860]; REST (BIND) [PMID 15035981]; RFX1 (IntAct/BioGRID/HPRD) [PMID 16169070]; RXRA (BioGRID/HPRD) [PMID 12235159]; RXRB (IntAct/BioGRID) [PMID 26871637]; SAP18 (IntAct/BioGRID/HPRD) [PMID 16169070]; SETD4 (IntAct/BioGRID) [PMID 26496610]; SF3B3 (BioGRID/HPRD) [PMID 11406595, 11564863, 35271311]; SF3B5 (BioGRID) [PMID 35271311]; SGF29 (IntAct/BioGRID/HPRD) [PMID 16189514, 20850016, 22939629, 24981860, 25416956, 26186194 and 5 more]; SMARCA4 (BIND) [PMID 15035981, 15616580].
TADA3 interacts with SMARCA5 (BIND) [PMID 15616580]; SMARCC2 (BIND) [PMID 15035981]; SNRNP40 (BioGRID) [PMID 37689310]; SP1 (BIND) [PMID 15619633]; SP3 (BIND) [PMID 15619633]; SPATA20 (IntAct/BioGRID) [PMID 26186194, 28514442, 33961781]; SPRED1 (IntAct) [PMID 32814053]; SREBF1 (BioGRID) [PMID 20534441]; STAU1 (BioGRID) [PMID 36232890]; STX11 (IntAct/BioGRID) [PMID 32296183]; SUPT16H (BIND) [PMID 15546612]; SUPT20H (IntAct/BioGRID) [PMID 24981860, 26186194, 28514442, 33961781]; SUPT3H (IntAct/BioGRID/HPRD) [PMID 9674425, 10373431, 11406595, 11564863, 18838386, 23044487 and 4 more]; SUPT7L (IntAct/BioGRID/HPRD) [PMID 11564863, 24981860, 26186194, 28514442, 33961781]; TADA1 (IntAct/BioGRID/HPRD) [PMID 11564863, 24981860, 26186194, 28514442, 33961781]; TADA2A (IntAct/BioGRID/HPRD) [PMID 9674425, 10373431, 11707411, 16189514, 22644376, 24981860 and 3 more]; TADA2B (IntAct/BioGRID) [PMID 24981860, 26186194, 28514442, 33961781]; TAF10 (IntAct/BioGRID/HPRD) [PMID 9674425, 10373431, 11406595, 11564863, 17643375, 19114550 and 3 more]; TAF12 (IntAct/BioGRID/HPRD) [PMID 9674425, 11406595, 11564863, 24981860, 26186194, 28514442 and 2 more]; TAF2 (IntAct/HPRD) [PMID 10373431, 11406595]; TAF4 (IntAct/HPRD) [PMID 10373431, 11406595]; TAF5 (IntAct/HPRD) [PMID 10373431, 11406595]; TAF5L (IntAct/BioGRID/HPRD) [PMID 9674425, 10373431, 11406595, 11564863, 22939629, 24981860 and 3 more]; TAF6 (HPRD) [PMID 11406595]; TAF6L (IntAct/BioGRID/HPRD) [PMID 9674425, 11406595, 11564863, 24981860, 26186194, 28514442 and 1 more].
TADA3 interacts with TAF9 (BioGRID/HPRD) [PMID 9674425, 11406595, 11564863, 24981860]; TAF9B (IntAct/BioGRID) [PMID 24981860, 26186194, 28514442, 33961781]; TBP (BioGRID) [PMID 35271311]; TNIP2 (BioGRID) [PMID 27609421]; TP53 (BioGRID/HPRD) [PMID 11707411, 17272277, 17452980, 18250150, 23443559]; TP53BP1 (IntAct/BioGRID) [PMID 29656893]; TRRAP (IntAct/BioGRID/HPRD) [PMID 10373431, 11406595, 11564863, 24981860, 26186194, 26496610 and 3 more]; TXLNB (IntAct/BioGRID) [PMID 32296183]; TXNRD2 (BioGRID) [PMID 20413580]; USP22 (IntAct/BioGRID) [PMID 18206973, 19615732, 24981860, 35271311]; USP27X (BioGRID) [PMID 24981860]; USP5 (IntAct/BioGRID/HPRD) [PMID 16189514]; USP51 (BioGRID) [PMID 24981860]; WDR37 (BioGRID) [PMID 24981860]; WDR5 (IntAct/BioGRID) [PMID 18838386, 24981860, 26186194, 27705803, 28514442, 33961781]; XRCC6 (BIND/IntAct/BioGRID) [PMID 15383276]; YEATS2 (IntAct/BioGRID) [PMID 18838386, 24981860, 26186194, 28514442, 33961781]; YY1 (IntAct/BioGRID) [PMID 35140242]; ZG16B (BioGRID) [PMID 33961781]; ZNF608 (BioGRID) [PMID 24981860]; ZNF7 (IntAct/BioGRID/HPRD) [PMID 16169070]; ZRANB1 (BioGRID) [PMID 35944360]; ZZZ3 (IntAct/BioGRID) [PMID 24981860, 26186194, 28514442, 33961781].
TADA3 is affected by zinc atom (IntAct) [PMID 9603525, 10373431, 10591645, 11406595, 11564863, 14681455 and 12 more].
TADA3 is in a complex with ADA (CORUM) [PMID 26468280]; ATXN7 (IntAct/CORUM) [PMID 9603525, 10373431, 10591645, 11406595, 11564863, 12601814 and 15 more]; ATXN7L1 (CORUM) [PMID 26468280]; ATXN7L2 (CORUM) [PMID 26468280]; ATXN7L3 (IntAct/CORUM) [PMID 9603525, 10373431, 10591645, 11406595, 11564863, 14681455 and 15 more]; BRCA1 (CORUM) [PMID 16260778]; DR1 (IntAct/CORUM) [PMID 14681455, 18838386, 19103755, 19936620, 20562830, 22055187 and 1 more]; ENY2 (IntAct/CORUM) [PMID 9603525, 10373431, 10591645, 11406595, 11564863, 14681455 and 13 more]; KAT14 (IntAct/CORUM) [PMID 14681455, 18838386, 19103755, 19936620, 20562830, 22055187 and 1 more]; KAT2A (IntAct/CORUM) [PMID 9603525, 10373431, 10591645, 11406595, 11564863, 12601814 and 22 more]; KAT2B (IntAct/CORUM) [PMID 9674425, 9880483, 9885574, 10637607, 11564863, 14681455 and 19 more]; MAP3K7 (CORUM) [PMID 18838386]; MBIP (IntAct/CORUM) [PMID 14681455, 18838386, 19103755, 19936620, 20562830, 22055187 and 1 more]; MSH2 (CORUM) [PMID 16260778]; MSH6 (CORUM) [PMID 16260778]; POLE3 (CORUM) [PMID 18838386]; POLE4 (CORUM) [PMID 18838386]; SAP130 (CORUM) [PMID 18838386]; SF3B3 (IntAct/CORUM) [PMID 9603525, 10373431, 10591645, 11564863, 12601814, 14681455 and 13 more]; SF3B5 (IntAct) [PMID 11564863, 14681455, 15115762, 18206972, 18250150, 18936164 and 8 more]; SGF29 (IntAct/CORUM) [PMID 11564863, 14681455, 15115762, 18206972, 18250150, 18838386 and 14 more]; SUPT20H (IntAct/CORUM) [PMID 11564863, 14681455, 15115762, 18206972, 18250150, 18838386 and 10 more]; SUPT3H (IntAct/CORUM) [PMID 9603525, 9674425, 9880483, 9885574, 10373431, 10591645 and 22 more]; SUPT7L (IntAct/CORUM) [PMID 11564863, 14681455, 15115762, 18206972, 18250150, 18838386 and 10 more]; TADA1 (IntAct/CORUM) [PMID 11564863, 14681455, 15115762, 18206972, 18250150, 18838386 and 9 more].
TADA3 is in a complex with TADA2A (IntAct/CORUM) [PMID 9674425, 9880483, 9885574, 10637607, 14681455, 17694077 and 6 more]; TADA2B (IntAct/CORUM) [PMID 11564863, 14681455, 15115762, 18206972, 18206973, 18250150 and 11 more]; TAF10 (IntAct/CORUM) [PMID 9603525, 9674425, 9880483, 9885574, 10373431, 10591645 and 23 more]; TAF12 (IntAct/CORUM) [PMID 9603525, 9674425, 9880483, 9885574, 10373431, 10591645 and 21 more]; TAF13 (CORUM) [PMID 10591645]; TAF2 (IntAct/CORUM) [PMID 9603525, 10373431, 10591645, 11406595, 12601814, 14681455 and 4 more]; TAF4 (IntAct/CORUM) [PMID 9603525, 10373431, 10591645, 11406595, 12601814, 14681455 and 4 more]; TAF5 (IntAct/CORUM) [PMID 9603525, 10373431, 10591645, 11406595, 12601814, 14681455 and 4 more]; TAF5L (IntAct/CORUM) [PMID 9603525, 9674425, 9880483, 9885574, 10373431, 10591645 and 22 more]; TAF6 (IntAct/CORUM) [PMID 9603525, 10373431, 10591645, 11406595, 12601814, 14681455 and 4 more]; TAF6L (IntAct/CORUM) [PMID 9603525, 9674425, 9880483, 9885574, 10373431, 10591645 and 20 more]; TAF7 (IntAct/CORUM) [PMID 9603525, 10373431, 10591645, 11406595, 12601814, 14681455 and 4 more]; TAF9 (IntAct/CORUM) [PMID 9603525, 9674425, 9880483, 9885574, 10373431, 10591645 and 22 more]; TAF9B (CORUM) [PMID 15899866, 18206973, 26468280]; TRRAP (IntAct/CORUM) [PMID 9603525, 9674425, 9880483, 9885574, 10373431, 10591645 and 23 more]; UBAP2L (CORUM) [PMID 18838386]; USP22 (IntAct/CORUM) [PMID 9603525, 10373431, 10591645, 11406595, 11564863, 14681455 and 15 more]; WDR5 (IntAct/CORUM) [PMID 14681455, 18838386, 19103755, 19936620, 20562830, 22055187 and 1 more]; YEATS2 (IntAct/CORUM) [PMID 14681455, 18838386, 19103755, 19936620, 20562830, 22055187 and 1 more]; ZZZ3 (IntAct/CORUM) [PMID 14681455, 18838386, 19103755, 19936620, 20562830, 22055187 and 1 more].